Organism: Caenorhabditis elegans
Source: WormEnrichr library KEGG 2019
Set type: genes taking part in a curated pathway

Genes (77):
pmk-2, crp-1, max-2, rskn-2, Y105C5A.24, cst-2, sek-6, mnk-1, pik-1, lit-1, hsp-1, kgb-1, F11F1.1, mxl-1, let-60, cdc-42, rac-2, cnb-1, ced-10, nsy-1, ccb-1, vhp-1, rskn-1, ras-1, lin-1,
mek-2, sek-1, mig-2, ras-2, daf-2, F44E5.4, pak-1, lip-1, mom-4, ced-2, tax-6, dlk-1, akt-1, akt-2, cca-1, pkc-2, kin-1, ver-1, kin-18, ppm-1.A, zak-1, F44E5.5, hsp-70, cst-1, Y17G9B.5,
mpk-2, egl-19, mxl-3, ver-3, let-23, atf-4, mek-1, gpa-12, kgb-2, sos-1, fln-2, fln-1, lin-45, let-756, jnk-1, mkk-4, pxf-1, arr-1, pph-5, pmk-1, mtk-1, lmtr-3, rap-1, tap-1, mpk-1,
sem-5, pmk-3

Set: MAPK signaling pathway
